GO term: dynactin complex
Species: Mus musculus
Database: Gene Ontology annotations
Description: A 20S multiprotein assembly of total mass about 1.2 MDa that activates dynein-based activity in vivo. A large structural component of the complex is an actin-like 40 nm filament composed of actin-related protein, to which other components attach.
Identifier: GO:0005869
Parent terms: is a microtubule associated complex; part of actin cytoskeleton
Aspect: cellular component
Evidence codes: IBA biological aspect of ancestor; IDA direct assay; IEA electronic annotation; ISO sequence orthology; ISS sequence or structural similarity

Genes annotated directly (8):
- Dctn4 (dynactin 4): part of, IEA; IBA
- Dctn5 (dynactin 5): part of, IBA
- Actr1b (ARP1 actin-related protein 1B, centractin beta): part of, IBA
- Actr10 (ARP10 actin-related protein 10): part of, IDA PMID:10525537; IBA
- Actr1a (ARP1 actin-related protein 1A, centractin alpha): part of, IBA
- Dctn2 (dynactin 2): part of, IEA; IBA; ISO
- Dctn6 (dynactin 6): part of, IDA PMID:10525537; IDA PMID:23455152; IEA; IBA
- Dctn3 (dynactin 3): part of, IDA PMID:9786090; IEA; ISS; IBA; 1 more
